Organism: Homo sapiens
Source: GenCC gene-disease validity submissions

Genes (1):
- EPS8 (EGFR pathway substrate 8, signaling adaptor): moderate (autosomal recessive, Ambry Genetics); moderate (autosomal recessive, ClinGen) PMID:21236676 PMID:21526224; strong (autosomal recessive, Labcorp Genetics (formerly Invitae)) PMID:21526224 PMID:24741995; strong (autosomal recessive, PanelApp Australia) PMID:21526224 PMID:24741995; 1 more

Disease: autosomal recessive nonsyndromic hearing loss 102
Identifier: MONDO:0014428
